# cellular bud membrane

Organism: Saccharomyces cerevisiae S288C
Source: Gene Ontology annotations
Aspect: cellular component
Evidence codes: IDA direct assay; IEA electronic annotation

The portion of the plasma membrane surrounding a cellular bud.

Genes annotated directly (9):
- CPP1 (cysteine-rich palmitoylated domain-containing protein CPP1): located in, IDA PMID:12514182
- ENB1 (Enb1p): located in, IDA PMID:17714436
- FRQ1 (frequenin): located in, IEA
- IST2 (Ist2p): located in, IDA PMID:11030653; IDA PMID:13679573
- MSO1 (Mso1p): located in, IDA PMID:16087665
- NCE102 (Nce102p): located in, IDA PMID:19064668
- SKG1 (Skg1p): located in, IEA
- TOS2 (Tos2p): located in, IEA
- TPO1 (polyamine transporter TPO1): located in, IDA PMID:13679573

Identifier: GO:0033101
Synonyms: cellular bud plasma membrane
Parent terms: is a cellular anatomical structure; part of plasma membrane; part of cellular bud
